Organism: Mus musculus
Source: Enrichr library MGI Mammalian Phenotype Level 4 2024
Set type: genes associated with a phenotype
Resource: http://www.informatics.jax.org/

Genes (50):
Csmd3, Tmem108, Srcin1, Shank2, Ccdc88a, Eif4h, Clstn1, C3, Dbn1, Fmr1, Arhgef6, Lrrk2, Hivep2, Cyfip2, ARMCX5-GPRASP2, Syngap1, Inka2, Bdnf, Tmem59, Kif3b, Zdhhc8, Srgap3, Tanc1, Shank3, Chmp2b,
Elfn1, Ftsj1, Lzts1, Rps6ka3, Cpeb4, Cpeb3, Tsc2, Slc12a5, Lrfn2, Ppara, Dact1, Arhgap44, Cpt1c, Ehmt1, Dlg4, Cpne6, Dnm1l, Srgap2, Rab39b, Nrp2, Bace1, Scn1a, Nptn, Kdm5c, Adap1

Gene set: Abnormal Dendritic Spine Morphology MP:0009936
